Gene set: PMC8789288-elife-73137-supp2.xlsx-IRF1 Vs Control-Supplementary File 2 List Of Genes Induced By IRF1 Ectopic Expression Or IFNg Treatment In A549 Cells IRF1
Species: Homo sapiens
Database: Enrichr library Rummagene transcription factors
Study: PMC8789288
Set type: gene sets mined from supplementary tables of open-access papers
Resource: https://rummagene.com/

Genes (150):
ACBD7, ACSL5, ACY3, ADAP1, APOBEC3B, APOBEC3D, APOBEC3F, APOBEC3G, APOBEC3H, APOL1, APOL2, APOL3, APOL4, APOL6, ASB4, ASPHD2, B2M, BATF2, BCO1, BST2, CADPS2, CD38, CD40, CD74, CEACAM1,
CEACAM5, CEACAM6, CEACAM7, CFB, CFI, CIITA, CMPK2, CRYBG1, CTSS, CXCL12, DDX60, DTX3L, ERAP1, EXOC3L1, FLT3LG, GBP1, GBP2, GBP3, GJD3, GLI3, H2AC18, H2AC19, HELZ2, HERC6, HFE,
HK2, IDO1, IFI27, IFI27L1, IFI27L2, IFI30, IFI35, IFI44, IFIH1, IFIT1, IFIT1B, IFIT2, IFIT3, IFITM2, IFITM3, IL15RA, IRF1, IRF7, IRF9, ISG15, ISG20, LAMP3, LAP3, LGALS3BP, LGALS9,
LGALS9B, LGALS9C, MDK, MMP14, MNDA, MX1, MX2, NFIX, NLRC5, NMI, NR4A1, NR4A3, OAS1, OAS2, OAS3, OASL, PARP10, PARP12, PARP14, PARP9, PHACTR1, PIK3AP1, PLA1A, PLEKHA4, PLSCR1,
PLXNC1, PML, PRRG4, PSG1, PSG3, PSG4, PSG6, PSG7, PSG8, PSG9, PSMB10, PSMB8, PSMB9, PSME1, PSME2, PYHIN1, REC8, RIGI, SAMD9L, SAMHD1, SHFL, SOCS1, SOX7, SP100, SP110,
SP140, SP140L, TAP1, TAP2, TAPBPL, TF, TFF1, TLR3, TM4SF5, TMEM229B, TNFRSF14, TNFRSF1B, TNFSF10, TRANK1, TRIM14, TRIM21, TRIM31, TRIM34, TRIM38, UBA7, UBD, UBE2L6, USP18, USP41P, VASH2
